# Narrow uvula

Organism: Homo sapiens
Source: Human Phenotype Ontology gene annotations

Decreased width of the uvula.

Genes with this phenotype in their diseases (1):
- EFEMP1 (EGF-like fibulin extracellular matrix protein 1): cutis laxa, autosomal recessive, type 1d (OMIM:620780, 2/2)

Identifier: HP:0010811
Synonyms: Narrow palatine uvula
Parent terms: is a Abnormal uvula morphology
